Organism: Mus musculus
Source: Gene Ontology annotations
Aspect: cellular component
Evidence codes: ISO sequence orthology; ISS sequence or structural similarity

Genes annotated directly (2):
- Fth1: part of, ISO
- Ftl1: part of, ISS; ISO

GO term: ferritin complex
A protein complex that binds iron and acts as a major iron storage system. There are three major subclasses of ferritins: the classical ferritins (Ftn), the heme-containing bacterioferritins (Bfr) and the DNA-binding proteins from starved cells (Dps). Ftn and Bfr are made of 24 subunits, whereas Dps are smaller with 12 subunits. Ftn is found in most kindoms, while Bfr and Dps are restricted to prokaryotes.
Identifier: GO:0070288
Parent terms: is a protein-containing complex
